Organism: Homo sapiens
Source: Human Phenotype Ontology gene annotations

Genes with this phenotype in their diseases (13):
- ACE (angiotensin I converting enzyme): renal tubular dysgenesis of genetic origin (OMIM:267430)
- AGT (angiotensinogen): renal tubular dysgenesis of genetic origin (OMIM:267430)
- AGTR1 (angiotensin II receptor type 1): renal tubular dysgenesis of genetic origin (OMIM:267430)
- C3 (complement C3): atypical hemolytic-uremic syndrome with C3 anomaly (OMIM:612925)
- CD46 (CD46 molecule): atypical hemolytic-uremic syndrome with MCP/CD46 anomaly (OMIM:612922)
- CFB (complement factor B): atypical hemolytic-uremic syndrome with B factor anomaly (OMIM:612924)
- CFH (complement factor H): hemolytic uremic syndrome, atypical, susceptibility to, 1 (OMIM:235400)
- CFHR1 (complement factor H related 1): hemolytic uremic syndrome, atypical, susceptibility to, 1 (OMIM:235400)
- CFHR3 (complement factor H related 3): hemolytic uremic syndrome, atypical, susceptibility to, 1 (OMIM:235400)
- CFI (complement factor I): atypical hemolytic-uremic syndrome with I factor anomaly (OMIM:612923)
- MYH11 (myosin heavy chain 11): megacystis-microcolon-intestinal hypoperistalsis syndrome 2 (OMIM:619351, 1/1)
- REN (renin): renal tubular dysgenesis of genetic origin (OMIM:267430)
- THBD (thrombomodulin): atypical hemolytic-uremic syndrome with thrombomodulin anomaly (OMIM:612926)

Phenotype: Anuria
Absence of urine, clinically classified as below 50ml/day.
Identifier: HP:0100519
Synonyms: Absent urine output
Parent terms: is a Decreased urine output
